Organism: Mus musculus
Source: miEAA, GO Annotations indirect mature

microRNAs (16):
- mmu-miR-1192
- mmu-miR-129-1-3p
- mmu-miR-129-2-3p
- mmu-miR-146a-5p
- mmu-miR-183-5p
- mmu-miR-19a-3p
- mmu-miR-26a-5p
- mmu-miR-3071-5p
- mmu-miR-3086-3p
- mmu-miR-30e-5p
- mmu-miR-335-5p
- mmu-miR-3971
- mmu-miR-495-3p
- mmu-miR-5098
- mmu-miR-532-3p
- mmu-miR-673-3p

microRNA set: axis elongation (GO:0003401)
